Gene list: TSSK1
Species: Homo sapiens
Database: Harmonizome dataset Kinase Library Serine Threonine Kinome Atlas
Description: testis-specific serine kinase 1B. TSSK1 belongs to a family of serine/threonine kinases highly expressed in testis (Hao et al., 2004 [PubMed 15044604]).[supplied by OMIM, Mar 2008] (NCBI Entrez Gene Database, 83942)
Set type: kinase
Association: substrate-kinase associations from high-thorughput phosphoproteomics data
Measurement: protein phosphorylation by PSPA

Genes (100):
SENP7, ARHGAP11A, YLPM1, NCOR2, MATR3, THRAP3, CASP9, ZDHHC5, RAB18, PALM2AKAP2, TOR4A, ARHGEF17, TNFAIP2, SENP2, DCLRE1C, PRDM2, SPHK2, CEP57, BRCA2, PLK1, ISCU, USP13, EIF4G1, ATF1, SACK1B,
ARHGEF7, SELENON, PHLDB1, KIAA1614, GPSM2, DAP3, PELI1, ZNF609, USP40, DUSP9, DUSP7, ORC1, DLC1, CFTR, POLA1, PLEC, PIGB, TMEM9B, BCL9L, RAB11FIP1, CLIP1, ARHGAP6, CERT1, NAV1, PANK2,
DLGAP4, FADD, LYL1, THOP1, ITSN2, AJM1, BRWD1, RIMS1, RIMS2, RARA, JAKMIP1, KIAA1217, TP53I11, HERC4, FOXN2, EPB41L2, SAMSN1, RFFL, CALCOCO1, NCOA6, FRYL, CARMIL2, KLC2, FAM91A1, TBC1D14,
MAPKBP1, ARHGEF2, NHS, ERCC6L, INPP5F, CDC26, SCLT1, GPR174, NLRP3, MAST4, TLN1, PRAM1, MTCL2, PLA2G4C, DAPK1, FLNA, GABRB1, GABRB3, ZC3H13, ARHGAP21, SPG11, TFAP2A, CAVIN2, CCDC88B, NET1
